Organism: Xenopus tropicalis
Source: Gene Ontology annotations
Aspect: cellular component
Evidence codes: IBA biological aspect of ancestor; IEA electronic annotation

Genes annotated directly: part of, IEA (7):
- atp5f1c
- atp5f1e
- atp5mg
- atp5po
- mt-atp6
- atp5pd
- atp5pf

Genes annotated directly: part of, IEA; IBA (6):
atp5f1d, atp5f1b, atp5me, atp5f1a, atp5mc2, atp5mc3

Genes annotated directly: part of, IBA (4):
mtnap1, atp5mf, ATP6, dvl1

GO term: proton-transporting ATP synthase complex
A proton-transporting two-sector ATPase complex that catalyzes the phosphorylation of ADP to ATP during oxidative phosphorylation. The complex comprises a membrane sector (F0) that carries out proton transport and a cytoplasmic compartment sector (F1) that catalyzes ATP synthesis by a rotational mechanism; the extramembrane sector (containing 3 a and 3 b subunits) is connected via the d-subunit to the membrane sector by several smaller subunits. Within this complex, the g and e subunits and the 9-12 c subunits rotate by consecutive 120 degree angles and perform parts of ATP synthesis. This movement is driven by the hydrogen ion electrochemical potential gradient.
Identifier: GO:0045259
Synonyms: F1-F0 complex; hydrogen-translocating F-type ATPase complex; hydrogen-transporting ATP synthase complex
Parent terms: is a proton-transporting two-sector ATPase complex; is a cation channel complex; is a respiratory chain complex; is a catalytic complex
